# Abnormal erythroid lineage cell morphology

Organism: Homo sapiens
Source: Human Phenotype Ontology gene annotations

An anomaly of erythroid lineage cells, that is, of the erythropoietic cells in the lineage leading to and including erythrocytes.

Genes with this phenotype in their diseases (2):
- KIF23 (kinesin family member 23): Congenital dyserythropoietic anemia type III (ORPHA:98870, frequent)
- RACGAP1 (Rac GTPase activating protein 1): Congenital dyserythropoietic anemia type III (ORPHA:98870, frequent)

Further genes annotated to more specific terms (15):
- CDIN1 (CDAN1 interacting nuclease 1)
- DDX41 (DEAD-box helicase 41)
- ERBB3 (erb-b2 receptor tyrosine kinase 3)
- HSCB (HscB mitochondrial iron-sulfur cluster cochaperone)
- HSPA9 (heat shock protein family A (Hsp70) member 9)
- KLF1 (KLF transcription factor 1)
- MYSM1 (Myb like, SWIRM and MPN domains 1)
- PTCRA (pre T cell antigen receptor alpha)
- RPL17 (ribosomal protein L17)
- SF3B1 (splicing factor 3b subunit 1)
- SLC19A1 (solute carrier family 19 member 1)
- SLC30A7 (solute carrier family 30 member 7)
- TBXAS1 (thromboxane A synthase 1)
- TET2 (tet methylcytosine dioxygenase 2)
- UBA1 (ubiquitin like modifier activating enzyme 1)

Identifier: HP:0012130
Synonyms: Abnormality of cells of the erythroid lineage
Parent terms: is a Abnormal bone marrow cell morphology
Child terms with annotated genes: Refractory anemia with ringed sideroblasts (5); Abnormal proerythroblast morphology (2); Erythroid dysplasia (9); Multinucleated erythroblast (2)
